Organism: Dictyostelium discoideum
Source: Gene Ontology annotations
Aspect: cellular component
Evidence codes: IBA biological aspect of ancestor; IDA direct assay; IEA electronic annotation

Genes annotated directly (3):
- rnrA: part of, IDA PMID:23372162; IBA; IEA
- rnrB-1: part of, IDA PMID:23372162
- rnrB-2: part of, IDA PMID:23372162

GO term: ribonucleoside-diphosphate reductase complex
An enzyme complex composed of 2-4 or more subunits, which usually contains nonheme iron and requires ATP for catalysis. Catalyzes the formation of 2'-deoxyribonucleoside diphosphate from ribonucleoside diphosphate, using either thioredoxin disulfide or glutaredoxin disulfide as an acceptor.
Identifier: GO:0005971
Synonyms: ribonucleotide reductase complex; RNR complex
Parent terms: is a oxidoreductase complex; part of cytosol
